Organism: Homo sapiens
Source: miEAA, miRBase Seed family mature

microRNAs (1):
hsa-miR-147a

microRNA set: UGUGUGG
